synapse pruning
Gallus gallus, Gene Ontology annotations

A cellular process that results in the controlled breakdown of synapse. After it starts the process is continuous until the synapse has disappeared.

Identifier: GO:0098883
Synonyms: synapse clearance; synapse disassembly; synapse elimination; synapse removal
Parent terms: is a synapse organization; is a cell junction disassembly
Child terms with annotated genes: complement-mediated synapse pruning (1)
Aspect: biological process
Evidence codes: IEA electronic annotation

Genes annotated directly (3):
- C1QA (complement C1q A chain): involved in, IEA
- EPHA4 (EPH receptor A4): involved in, IEA
- XKR8 (XK related 8): involved in, IEA
